HTR6
Homo sapiens, Harmonizome dataset Pathway Commons Protein-Protein Interactions

5-hydroxytryptamine (serotonin) receptor 6, G protein-coupled. This gene encodes a protein that belongs to the seven-transmembrane G protein-coupled receptor family of proteins. The encoded protein couples with the Gs alpha subunit and stimulates adenylate cyclase to activate the cyclic AMP-dependent signaling pathway. This receptor is thought to regulate cholinergic neuronal transmission in the brain. Several antidepressants and antipsychotic drugs have a high affinity for this receptor. [provided by RefSeq, Aug 2013] (NCBI Entrez Gene Database, 3362)

Link: http://www.ncbi.nlm.nih.gov/gene/3362
Set type: interacting protein
Association: protein-protein associations from low-throughput or high-throughput protein-protein interaction data
Measurement: association by data aggregation

Genes (10):
GRK4 GRK5 GRK6 GRK2 GRK7 GRK1 GNAQ FYN GRK3 COPS5
